Organism: Xenopus laevis
Source: Alliance of Genome Resources disease annotations
Evidence codes: IEA electronic annotation

Associated genes (1):
- cetp.L (cholesteryl ester transfer protein L homeolog): implicated via orthology, IEA based on CETP (Hsa)

Disease: hyperalphalipoproteinemia 1
A cholesterol-ester transfer protein deficiency characterized by elevated levels of alpha-lipoprotein in the blood that has material basis in heterozygous mutation in the CETP gene on chromosome 16q13.
Identifier: DOID:0111369
Synonyms: CETP deficiency; CETP-RELATED CONDITION; HALP1
Parent terms: is a autosomal dominant disease; is a cholesterol-ester transfer protein deficiency
